Organism: Saccharomyces cerevisiae S288C
Source: Gene Ontology annotations
Aspect: molecular function
Evidence codes: EXP inferred from experiment; IDA direct assay; IEA electronic annotation; RCA reviewed computational analysis

Genes annotated directly (1):
- ALG1: enables, EXP PMID:15044395; IDA PMID:29939232; IEA; RCA (part of dolichol-linked oligosaccharide biosynthetic process; occurs in cytosol; has input N,N'-diacetylchitobiosyldiphosphodolichol; has input GDP-alpha-D-mannose(2-); has output GDP(3-))

GO term: chitobiosyldiphosphodolichol beta-mannosyltransferase activity
Catalysis of the reaction: an N,N'-diacetylchitobiosyl-diphospho-di-trans,poly-cis-dolichol + GDP-alpha-D-mannose = a beta-D-Man-(1->4)-beta-D-GlcNAc-(1->4)-alpha-D-GlcNAc-diphospho-di-trans,poly-cis-dolichol + GDP + H+.
Identifier: GO:0004578
Parent terms: is a beta-1,4-mannosyltransferase activity; is a GlcNAc(2)-PP-Dol mannosyltransferase activity
